# microtubule plus-end directed mitotic chromosome migration

Organism: Saccharomyces cerevisiae S288C
Source: Gene Ontology annotations
Aspect: biological process
Evidence codes: IMP mutant phenotype

The cell cycle process in which chromosomes that are laterally attached to one or more mitotic spindle microtubules migrate towards the spindle equator via plus-end-directed movement along the microtubules. This process is part of mitotic metaphase plate congression.

Genes annotated directly (2):
- KIP3 (tubulin-dependent ATPase KIP3): acts upstream of or within, IMP PMID:35791811
- STU2 (Stu2p): acts upstream of or within, IMP (part of mitotic metaphase chromosome alignment; occurs in kinetochore) PMID:40385370

Identifier: GO:0099606
Synonyms: plus-end directed chromosome gliding
Parent terms: is a microtubule-based movement; is a chromosome localization; is a establishment of localization in cell; is a establishment of organelle localization; is a mitotic cell cycle process; part of mitotic metaphase chromosome alignment
